GO term: endothelial cell-matrix adhesion
Species: Rattus norvegicus
Database: Gene Ontology annotations
Description: The binding of an endothelial cell to the extracellular matrix via adhesion molecules.
Identifier: GO:0090673
Parent terms: is a cell-matrix adhesion
Aspect: biological process
Evidence codes: ISO sequence orthology

Genes annotated directly (1):
- Pecam1 (platelet and endothelial cell adhesion molecule 1): acts upstream of or within, ISO
